# Agranular insular area, ventral part, layer 2/3

Organism: Mus musculus (genes given as human orthologs)
Source: Harmonizome dataset Allen Brain Atlas Adult Mouse Brain Tissue Gene Expression Profiles
Set type: tissue
Association: gene-tissue associations by differential expression of gene across tissues
Measurement: gene expression by in situ hybridization

High expression (623):
KLK5, PRPH, GPATCH1, GNG2, POLR2K, LAMB3, APOM, TYROBP, SIRPA, AP4S1, SLC22A24, IL17A, ACTG1, NAGK, PSMD8, CCDC175, ERICH6, SRR, CYB5A, SPACA1, MMP16, LKAAEAR1, PGBD1, SSBP3, FBXO42,
PPFIA3, JAZF1, THY1, DPM2, SEC63, RUFY4, ADAM10, AMBN, DDA1, GBP5, C9orf40, RAB7A, KIFAP3, ADAD1, OR1S1, SYNGR4, PRKCI, OTUD6A, PRR14, PXMP2, C10orf62, SH3GL3, CCKBR, SPG11, XTBD1,
PADI1, DKC1, B4GALT6, R3HDML, CCK, PRSS12, SDHA, NNMT, TRIM14, TSPEAR, PCNX2, PCSK9, RAB1A, KIAA0319, PDGFA, KEL, BRAP, MARCHF6, GPR162, MRPL44, YAP1, MYCT1, SPPL2C, SUSD5, XRCC6,
DKKL1, FUT1, ACTR2, ANKRA2, GNB1, C11orf97, JMJD4, EPB42, NFYB, HAAO, EIPR1, FGL1, METTL13, STUB1, DKK2, SHPK, CELA2A, BMP8A, HEATR3, ACTN4, MCEE, RAB5A, KISS1, ADD1, GPRC6A,
FRAS1, SLC1A1, TRIB2, PLA2G2C, LRRIQ1, LOC102723545, PIANP, FCER2, MNX1, SLC39A10, DPPA5, BNIP3, HILPDA, C12orf56, ARHGDIA, CYCS, TMEM181, PAOX, CDH10, SEL1L, TMEM120B, SNX18, BAG4, ODAPH, CHST9,
PRSS16, RMND5B, PDIA3, GASK1A, AGA, SLITRK5, CWC25, PEX5, ECHDC2, ST14, NT5C2, LZIC, UTP25, G2E3, CIBAR1, DAB2IP, NPEPL1, FNTB, C2orf69, ATOH8, TNNC1, PACS1, EIF4G1, MUC5B, GCC2,
AP3S1, FGD2, IL12A, VPS8, POMK, BFSP1, HSBP1, CLIC5, PDIA5, CHST3, ACO1, C5orf52, RNF130, TAF2, PNLIPRP2, POU5F1, NPAT, FYRD1, CTBS, SMARCC1, SDK1, VPS4A, SORBS2, SNRNP27, MRPL50,
CDK8, MICAL1, TMEM255B, SLC68A1, LRRC41, CRNKL1, KLHL41, BEST1, RCCD1, KIF17, ZNF317, UPK1A, ZMAT5, FBXO45, RAB12, IFRD1, EHBP1, LMBRD1, NVL, OR4M1, NDST2, CASK, TAOK1, FLOT1, MYO9A,
TMEM138, NCAM2, MAT2B, FLRT1, TRAPPC6B, SMYD3, HINT3, CFI, DIABLO, NOL4, PRICKLE2, RAG1, MACROD2, OR10P1, FBXO22, TXNDC9, KRT36, FBXW9, SCUBE1, PAICS, NEGR1, SLC25A44, NMT2, FBXO6, SERPINB4,
CLEC4G, KIF23, OR6F1, CNOT7, LTB, SMOC2, CATSPERB, ZNF366, CHRND, C1orf185, NANOS2, KCTD11, DNASE2B, LIPG, RALBP1, COMMD4, COL20A1, DISC1, CCDC181, FAT1, WSB2, ANKRD33B, CACNB1, WDR47, FARP1,
VSTM2B, NUDT1, MED23, ADCK1, RIBC2, HACE1, MZB1, MEX3A, KLF12, METTL3, ADCY2, SNX10, BCL7C, TMEM95, ZKSCAN8, PCLO, CCR9, PDC, NQO1, UBE2Q1, CLSPN, CNOT1, ASXL3, GTPBP2, ARMC8,
CDYL2, SHOX2, BRD7, DRC9, QTGAL, ATL1, CEP20, SLC4A10, KLF10, HAO2, GIPC1, TWIST1, SOX30, FHL2, MND1, ZNF410, C10orf90, SRPK3, USP10, VPS54, TRIM45, STX1A, FAM171A2, IL18R1, NDST1,
CTDNEP1, B4GALT2, ZNF668, FAM171A1, REG1A, BRIP1, ANKRD26, VPS35, UBE2C, TFEC, ACVR1B, EXOSC6, TEX10, RYBP, LGI1, CHD5, DCAF17, SFRP5, CCN3, TXNDC2, PLAUR, FPGT, MYOF, TMEM221, AK9,
SELENOO, MLLT10, PKN1, SLC30A3, SERTAD1, PKDREJ, NPHP4, DOK5, AMZ1, KRT28, RDH12, GNAI1, B3GAT1, CYB5B, GADL1, DPY30, PRKAG2, THOP1, DNAJC8, TECPR2, NUDT7, BCL2L2, BNC1, SNX12, INIP,
OLFM1, GARIN2, PROKR1, DIO3, GUCY1B1, HNRNPUL2, ENO1, UCHL5, MBNL3, ADAMTS8, AP5M1, PHF21B, MSLN, BNIPL, MFAP1, ASIC5, HDAC4, CCDC54, MBD1, KRI1, CCAR2, AGGF1, GRPR, ROPN1L, RMND1,
CAMK1, MTPN, SIGLEC10, ALKBH8, SENP3, GLYCTK, TMEM39B, ZNF697, PRKAG1, CARM1, HNRNPF, ZNF394, ADGRG7, CNNM3, PDZRN4, SSMEM1, SYNE4, ZC3H12B, LENG9, KCNMB3, ISLR2, XKR7, LHFPL1, VOPP1, RNASE6,
PHACTR1, RNF224, TNR, CD28, LINS1, TRRAP, NASP, EGR4, RLN1, ADRB1, GRIPAP1, CDK9, GJB4, ANKEF1, GADD45B, VKORC1L1, CLDN9, SERTAD3, CASP7, FAM110D, RECQL4, ACSL4, AKNAD1, DUSP29, GNG10,
RPUSD1, MYLK3, CLRN1, EVC2, ATP6V0D1, C12orf71, GARIN5A, RFX6, IL17F, CSRNP2, SLC35F1, KIF21B, ESPNL, ASCC3, SIDT1, ETNK2, CHMP1A, RAB11FIP3, CHST1, EMC2, BMX, ASPRV1, CIMIP6, MISP, PRKCB,
BNIP1, MCRS1, FBXL2, ANAPC13, GPR152, CELSR2, ILKAP, MGAT5B, CEP55, TUSC2, RNF214, BUD13, ZRANB3, RGS18, ACY3, FBXO27, SOX18, SF3A1, RPL5, KIAA1217, PTPN1, NOTCH4, SMPD4, IL34, TSPAN5,
FBXW8, ADGRA2, HSD17B14, MINDY2, DHX34, PNRC2, MRPL58, TRIM44, TGIF2LX, SWI5, PTRH2, IRF5, MAMSTR, GNB4, GAL3ST3, RNF167, ENTPD5, ARFGAP3, TIMM17A, PRKCZ, ZNF148, FAM171B, BCAS2, SLC35G6, MMADHC,
ADGRB1, CRTC2, MFSD11, KLHL27, LACTB, UBAC1, IMPG2, LRRC73, BRSK2, ARF3, GMIP, UTP4, KRT23, ENY2, CIMAP1D, COMMD10, ADGRL1, GNB5, TNPO2, DLG3, THRB, BMP3, CCND1, H2BC7, TREM1,
UGT2B10, USP46, KCNT2, POLR2E, NSG2, PSRC1, ECM1, FGFR1OP2, SORCS3, NUP155, PCIF1, NLRP4, CCNG2, PDGFC, ZNF830, PDLIM1, SLC37A2, SAMD7, RBM22, RNF223, ADA, C11orf24, PRPH2, SAMD4B, ASCC2,
APBA2, DUSP19, KLK9, URB1, MIOS, IRX6, CCL21, C1QTNF7, AMBP, HSPA1L, SBNO1, KLF14, ZNF473, EIF2B4, TEX12, EI24, TOMM40, MYRIP, CCDC80, PARP4, DPH7, PYY, MEP1A, MYH10, GPR150,
SLC25A51, NEURL4, KIAA1549L, ZCCHC9, ASTN1, CPLX4, MBNL2, CFAP91, MOCS3, ZBED3, ALG6, NSMCE3, ARHGEF7, ANKRD34A, ZNF428, HES2, OPN1LW, PPP2R1A, LINGO1, ACKR2, MRPL27, MSH4, SNX13, ALKBH1, TARM1,
NLE1, ENC1, MAPK8IP2, IGF2BP2, UBALD2, RBM26, EFHD2, CENPT, ABI2, BZW1, CLPS, SDCBP2, MEF2B, SELENOT, HINT2, EFNA1, NABP2, POLR3C, NFATC4, DPY19L1, ILF2, FIMP1, FBXL16

Low expression (776):
PADI2, ATP11C, PBLD, VEGFA, PTGDS, OR2C1, UQCRFS1, PREX2, GPSM3, TXNRD1, VWCE, SOWAHB, CLDND2, SLC15A5, NUBPL, KLHL1, ITGA2, ANO2, HEMGN, FAM124B, TTC38, ABAT, KCNH2, PAPPA, SUN3,
FAN1, PACSIN2, TCF12, IQSEC1, TOB2, TMPRSS11F, TBC1D16, TBC1D9B, TMEM225, FCHSD2, ARMCX3, PMP22, SH3BGRL2, LMTK1, ACSS2, FNDC11, PM20D2, SRCAP, GULP1, KIRREL2, PARVA, MFSD2A, VWA5A, ZNF566, DAAM2,
LRP2, SHD, KCNN3, TAS2R13, TRIM56, CFD, ID3, CAT, TNXB, AHCYL2, CFAP300, DNAH11, ATAD5, TIE1, FSIP1, USP8, AKAP12, STEAP2, SLC2A1, NADK2, NLRC3, FGF9, RUNX1T1, USP40, ODAD1,
FAM221A, MED18, WDR31, SULT6B1, DDX55, TPRA1, GSN, MARCO, MROH7, NDUFC1, PNKD, PRR18, OR10V1, PIDD1, SLC51A, CHRM5, CERS2, GLUL, CAPRIN2, SAT1, PBXIP1, LRAT, KRTDAP, AGBL1, VSIG10,
TSPAN8, ACTR5, MXRA8, MPI, GDF11, PRPSAP2, ABCC8, PARP2, RRH, OR52L1, UNC13C, OR1M1, TNS3, ATP8B1, BCAN, SNCG, TMEM258, SGMS1, CLASP1, PLA2G7, PCDHB1, USP6NL, PROP1, INTS4, GNRHR,
HMGA1, ZCCHC7, ITGA3, ZNF182, SAMD10, SFXN5, SOX13, KCTD8, OSBPL7, ADAD2, TSPAN6, DOCK6, C1orf52, SERINC5, DACT1, BBS2, DYDC1, PHLDB2, LOC102723903, TTYH2, MAP3K1, GJB6, UBXN2A, SLC39A2, AGTRAP,
ARHGEF10, ELL3, SELENOP, TSACC, TRMU, CCL25, NLRP3, PTGFR, IK, OR13J1, PRSS42P, NXNL2, ZCRB1, CALHM4, NSUN4, UBE3D, RARRES2, ZNF471, ARHGAP12, RPL19, PIGH, TSPAN2, PLA2R1, MYL9, S100A16,
CSRP1, HCN4, CABP4, PNPLA3, SNTB1, SCARF2, ADGRF4, VAMP1, ATP1A2, HTRA2, CRYAB, MAPK15, PHAX, NDRG2, CREBL2, SERPIND1, GRHPR, NOTCH3, TAOK2, FAM174A, STK33, SNX4, UBN2, MOBP, C19orf38,
CEPT1, ITGB1, OR6S1, CCDC47, GLUD1, C5orf46, KLF2, MATCAP1, GLIPR2, SLC25A39, UNC5B, CLDN19, FABP12, GJB1, ICMT, CECR2, ZBTB7B, TMEM87B, PACS2, MRPS15, ZNF726, FADS6, TTK, RASSF8, ADCYAP1R1,
ERCC6L2, FGF8, GAB1, OR13A1, RAB20, CAMP, GLP1R, FLNA, ZKSCAN1, JUN, CENPI, IMPDH1, SERPINF1, CLK3, TADA3, B3GALT5, IGSF23, GRK2, ARRDC1, RPS17, PAGR1, PRPS2, CACNB2, TRMT2B, SREBF1,
LOC100507656, CDHR4, DIPK1C, OCM, AHNAK, ANK1, CHRNA9, PHLPP1, GNB3, UBE2J1, RBL2, LRRC34, RAB9B, ALPK3, PANK4, TESPA1, GSTP1, CLEC14A, EIF1B, SPINT1, LBH, TTC4, MBP, FYTTD1, NDUFA3,
NAGA, GFAP, PTPRB, CDKN3, ATP7B, OR4N5, ERI2, PKD2L1, ALDH5A1, RCL1, LYZ, NDUFS8, RPS11, PAIP2, MTM1, GABARAP, ITGB3BP, C1QL2, CLK1, TMEM184B, SERPINB1, EXOC3L2, SCN7A, QKI, PNKP,
LGSN, LAPTM4A, HADH, WDR35, CREG1, COL13A1, DGAT1, OIP5, TMBIM1, PRSS27, CA2, ADARB1, CD9, CCDC120, NKRF, INPP5F, OSBPL9, ATP11A, RFT1, SMARCD3, SIX3, IBA57, PHF20, DENND2B, ST6GALNAC3,
TLN1, MC3R, GPR37L1, ITGB7, HAT1, GLI2, IGDCC4, SIL1, FGFR2, CHRNE, VWA8, TIMP3, APCS, IFT172, CLCN7, MICALL2, RAB21, SLC4A4, LRPPRC, ITGA8, RNF13, MOG, RPS15A, OLIG1, RAMP2,
KRT13, PAPLN, PDLIM2, PIAS2, CMTM5, FAM89B, PPP2R5D, DNAJC18, SORBS3, TRIM28, TSC22D3, WNT6, GPHA2, ATP13A5, STARD9, TVP23A, PLA2G12A, TP73, TMEM41A, CHRNA3, SLC13A3, PCYT2, TATDN2, VIM, SNAPIN,
CLIC4, MKRN3, MAG, PRDX1, MTRR, MIDEAS, PLEKHH1, ATP5PF, RINL, GATM, HNRNPH1, ABCA2, CCND3, MOGAT1, FN1, OPALIN, CARNS1, HSPB8, PCID2, ZNF622, PFDN4, ITPR2, SLC44A1, SCNM1, LAMP2,
GALE, TANC1, RRP1B, NMRAL1, ELOVL6, VWA5B2, SLC11A2, PIERCE2, ELMOD2, ITGB4, KCNJ16, GLRA4, AXDND1, LILRB4, GAS2, MAP7D1, RICTOR, SLC26A5, A4GALT, KCNK15, RIMOC1, CD14, UPK2, HCN2, EPAS1,
CA13, PBRM1, SYTL3, SLC38A4, KCNH8, MED21, TAFA4, TEAD1, TPCN2, P4HB, PLD5, WNT2B, CASQ2, FASTK, CDH1, VPS35L, PDE6B, PI4K2B, HDLBP, NPR1, TMEM102, CARS1, MMP15, SPECC1, TALDO1,
SLC12A2, PLEKHG1, CLASP2, ANXA5, GPAT4, KIAA0040, RGS5, SNX19, C9orf72, SUFU, DNA2, KDM2B, SOX10, SSBP1, SPACA9, RHOA, ISYNA1, LGI4, UBXN1, SYCP3, RASA1, SPAG1, SELENBP1, GUCY2D, C6orf136,
RND2, TMEM106C, RAB17, RDM1, EOGT, CFAP107, RPN2, ADIPOR2, RRP15, SYMPK, AGTR2, STMND1, NHERF2, TUBB3, SPINK8, VWF, FN3K, DNPEP, PCNX4, FNBP1, GJA1, RPL14, SURF1, FXR2, ERMARD,
TRMT1L, MCAM, TBKBP1, PCDH9, ATP1B3, ENDOD1, CDC50B, KLHL22, LRIG1, PPP6R3, IGFBP7, TEX55, C1orf50, CLIC6, CES4A, UTP14C, EVX1, ASPA, AIFM1, WSCD1, RBBP5, EIF4B, MAP2K6, PSMB7, KLC4,
FGF4, SOS2, TJP3, CACNA2D4, DCN, PRKAG3, SPDYA, OR51S1, ALDH9A1, PIM3, DRC7, KNDC1, CACNG5, MTSS2, ACADL, RPL3L, RASSF4, RCBTB2, PDE1C, ANKRD55, DPT, ODF2, SHKBP1, SLC2A4, SLC23A3,
B3GNT4, CA14, HORMAD1, UNC5A, NACC2, LCP2, COLEC12, UBA2, DESI1, CAPN2, MIER1, APPL2, SBK3, SEMA6D, CYP2J2, DHX35, ZEB1, GRAMD2B, CHAT, SPEM2, KHSRP, NDRG1, HMBOX1, DEGS1, CD63,
UPK3B, UBASH3B, LYPLA1, BEND6, MKI67, ADGB, LAX1, METRN, CHPT1, LOC100129924, SP1, RPUSD4, HYLS1, CHD6, IGF2, PYGB, H2AJ, ZNF688, CUBN, IFT70B, DLK1, ATP13A4, SMARCD2, HTT, TTLL7,
U2SURP, ACBD4, THEM4, CLPB, UMPS, COL4A5, GJC3, HDAC5, ADAMTSL5, TYMP, DRAXIN, CBR3, CCP110, CFL2, PELO, ISCA2, TMEM204, IL17RB, ELP1, CHAF1A, TAFAZZIN, PLEKHG3, ELOVL5, RCAN3, ARHGAP36,
BICRA, CDK2, BCAM, CRYGN, BANF1, DYNLT1, HSPG2, P2RX5, HMCN1, CYP27A1, KLK6, PLEKHG2, DEF8, SLC25A17, SLC20A2, HS6ST2, ARMH1, EEF1AKMT2, CREBZF, FREY1, SLC25A34, VCL, ARL2BP, ANXA4, SNRPA1,
HADHB, HTR4, LHX5, CBLIF, KIF13A, GPC5, RAC3, CLMN, TSTD2, CTIF, UBD, EEF2, ADSS1, DRC11, ELAVL2, CHD7, FRAT2, OLIG2, NHLRC3, HSPA9, CGNL1, PRCC, CLDN4, IL31RA, ZFP91,
ATP1A4, PEG3, GRHL2, ITGAX, PPFIA1, FAM168B, EPB41L3, FSCN3, SLC5A12, GPN3, CGAS, P2RX6, MGMT, BTF3L4, TTR, TRIM38, TIPARP, OR1J1, NRN1L, RAD23A, FBXO41, SCG2, ZNF559-ZNF177, DNAJB7, PRKRA,
ARFIP1, WSB1, TAS2R16, APC2, GTPBP8, TBCB, GABPB1, FTCD, MMEL1, TRPV4, TUBD1, ZXDC, DCLK2, COPG2, ESAM, TMEM176A, SMC6, SRP19, ZIC3, LYRM1, YOD1, TAS1R3, SIRT2, NSD2, TRPM3,
GPATCH11, EIF3E, NICN1, TMEM45B, WDR59, PARP12, ZNF251, GID4, CD207, CRLF1, RANBP1, PRRX2, NFYC, PAFAH1B3, MASP2, HTR2B, CTBP2, TEX11, WDR20, CXCL6, PLCE1, NBEAL2, IKZF2, RGS3, CMTM8,
CTXN2, WDR36, VPREB3, JAM3, ONECUT1, FRRS1, DIP2A, BSG, RAB33A, METTL21A, MAGEB18, VTN, DCTN1, ZNF598, MAB21L2, CDADC1, MAP3K21, PGLYRP1, PDGFRB, EML3, TMEM126B, CLU, FNTA, TMEM80, B3GNT5,
PIK3R3
